Disease: progressive myoclonus epilepsy 9
Species: Mus musculus
Database: Alliance of Genome Resources disease annotations
Description: A progressive myoclonus epilepsy characterized by childhood-onset severe myoclonic and tonic-clonic seizures and early-onset ataxia that has material basis in homozygous or compound heterozygous mutation in the LMNB2 gene on chromosome 19p13.3.
Identifier: DOID:0111450
Synonyms: EMP9; EPM9; PME type 9; progressive myoclonic epilepsy 9; progressive myoclonic epilepsy due to LMNB2 deficiency; progressive myoclonic epilepsy type 9
Parent terms: is a autosomal recessive disease; is a progressive myoclonus epilepsy
Evidence codes: IEA electronic annotation

Associated genes (1):
- Lmnb2 (lamin B2): implicated via orthology, IEA based on LMNB2 (Hsa)
